Organism: Saccharomyces cerevisiae
Source: YeastCyc, ConsensusPathDB

Genes (6):
ABZ1, ABZ2, DFR1, FOL1, FOL2, FOL3

Pathway: superpathway of tetrahydrofolate biosynthesis
